epidermolysis bullosa dystrophica
Caenorhabditis elegans, Alliance of Genome Resources disease annotations

An epidermolysis bullosa that is characterized by formation of recurrent blisters secondary to minor trauma in the skin and mucosa, especially in the hands, feet, knees, and elbows, and has material basis in mutation in COL7A1 gene, which encodes a protein that assists assembly of type VII collagen.

Identifier: DOID:4959
Synonyms: dystrophic epidermolysis bullosa; dystrophic epidermolysis bullosas; EBR1; RDEB
Parent terms: is a epidermolysis bullosa; is a collagen disease
Evidence codes: IEA electronic annotation

Associated genes (1):
- zmp-5 (Peptidase metallopeptidase domain-containing protein): implicated via orthology, IEA based on MMP1 (Hsa)
